Compound: PROPOXYPHENE
Species: Homo sapiens
Database: DGIdb

Targets (4):
- OPRD1 (opioid receptor delta 1): TEND, TdgClinicalTrial
- CYP3A5 (cytochrome P450 family 3 subfamily A member 5): PharmGKB
- OPRK1 (opioid receptor kappa 1): TEND, TdgClinicalTrial
- OPRM1 (opioid receptor mu 1): TEND, TdgClinicalTrial
